GO term: peptidyl-cysteine methylation
Species: Mus musculus
Database: Gene Ontology annotations
Description: The methylation of peptidyl-cysteine to form peptidyl-S-methyl-L-cysteine.
Identifier: GO:0018125
Parent terms: is a protein methylation
Aspect: biological process
Evidence codes: IDA direct assay; ISO sequence orthology

Genes annotated directly (3):
- Rab3b (RAB3B, member RAS oncogene family): acts upstream of or within, IDA PMID:11121396
- Rab3d (RAB3D, member RAS oncogene family): acts upstream of or within, IDA PMID:11121396
- Rab6a (RAB6A, member RAS oncogene family): acts upstream of or within, ISO PMID:11121396
